Organism: Homo sapiens
Source: Enrichr library Rummagene kinases
Set type: gene sets mined from supplementary tables of open-access papers
Resource: https://rummagene.com/

Genes (78):
RTN4IP1, PPP1R1B, UTP23, EXT1, RNF19A, MIF4GD, PGAP3, PDSS2, DPYS, GRB7, ERBB2, SLC30A8, UBR5, MED30, MTERF3, ZNF706, KLF10, RIMS2, PPM1E, DCAF13, RSPO2, TRPS1, NCALD, RUMY3, SLC26A7,
EIF3E, PKHD1L1, ABRA, RUMY2, PNMT, ENY2, MIEN1, AZIN1, UQCRB, SCML4, GRHL2, LRP12, YWHAZ, AARD, RAD21, SOBP, PABPC3, STARD3, SNX31, SLC25A19, POLR2K, SLC25A32, SPAG1, EIF3H, RUMY1,
FBXO43, MSL1, ODF1, SP2, NUDCD1, TMEM74, FZD6, PTDSS1, MRPS7, BAALC, OXR1, ZFPM2, ATG5, NOTCH2, RRM2B, DCSTAMP, GRB2, RUMY4, CTHRC1, EMC2, TRHR, PABPC1, ANKRD46, SAMD12, TCAP,
ANGPT1, SRGAP2, GGA3

Gene set: PMC9476651-Table 3.xlsx-Hoja1-HER2 ERBB2
Study: PMC9476651
